Organism: Macaca mulatta
Source: Gene Ontology annotations
Aspect: molecular function
Evidence codes: IBA biological aspect of ancestor; IEA electronic annotation

Genes annotated directly (3):
- UCK1: enables, IBA; IEA
- UCK2: enables, IEA; IBA
- UCKL1: enables, IEA; IBA

GO term: uridine kinase activity
Catalysis of the reaction: ATP + uridine = ADP + UMP.
Identifier: GO:0004849
Synonyms: uridine phosphokinase activity
Parent terms: is a nucleoside kinase activity
